Organism: Mus musculus
Source: Enrichr library Allen Brain Atlas
Set type: genes expressed above or below the brain average in a brain structure
Resource: http://www.brain-map.org/

Up-regulated or higher (301):
Atf7, Hrh2, Akirin1, Fhip1b, Kcnb1, Hdhd5, Irx6, KIAA1549L, Lamc2, Cd34, Egln1, Abl1, Insm2, Epha4, Gadd45b, Zbtb45, Tnrc18, Kcnh5, Sinhcaf, Rnf214, Fmr1, Bysl, Hhipl2, Cdh12, Rbfa,
Slc60a1, Pdp1, Mapk4, Itga4, Prag1, R3hdm2, Ppid, Dact2, C3ORF70, Abraxas1, Calhm6, Gipc1, Ang, Cuedc1, Gpa33, Gsc2, Klf5, Afap1l1, Fgf5, Ptgs2, Fbxo41, Pex11a, Slc14a2, Boll, Serpinc1,
Nptx2, Mertk, Ifitm5, Tdg, C17ORF59, Hmgcr, Igfn1, Adamts9, Arhgap32, Frmd6, KIAA1244, Nr3c1, Septin1, Mall, Pqbp1, Fibin, Pabpn1l, Stk40, Prrg3, Arl4d, Wnt9a, Mybl1, Slc9a9, Atoh8, Vopp1,
Phf21b, Igsf9b, Plekha4, Npnt, Mmgt1, Ubtd2, Abcb6, Sytl2, Yipf3, Nudt16l1, Cand2, Myo9b, Tnnc1, Myl4, Nrarp, Gpd2, Cdh19, Pcdhb4, Tmem198, Nudt17, Mras, Glt8d2, Dio2, Crnkl1, Ammecr1l,
Mad2l2, Timm8b, Tyrp1, Slamf6, Slc27a5, CXORF56, Adpgk, Rrm2, Rorb, Sema3g, Mical1, Pdlim1, Cdkn1a, Clec4f, Hic1, Ca5a, Midn, Nr4a3, Ppp1r3b, Gdf7, Wnt10a, Dkk3, Pde8b, Slc25a43, Egr3,
Arpp21, Tra2a, Bhlhe40, Sox18, Trib1, Sfxn3, Ferry3, Nfatc4, Satb2, Abhd14a, Ddx19a, Hddc3, Pigh, Dlg1, Ccn1, Slc9a5, Cyb5r2, Efhd2, Dusp14, Ier5, Pak6, Jpt2, Fam131a, Camk1g, Klf9,
Stard8, Dctn6, Tmem240, Osbpl10, Arnt, Fos, Zdhhc8, Pknox2, C17ORF53, Irs2, Tnfrsf11a, Hoxd12, Nectin3, Dtwd1, Hoxc12, Ifi35, Cckbr, Sgsm1, Mrpl55, Polr3h, Stx1a, Rpp25, Asap1, Slc6a16, Il17ra,
Cux2, Rfc5, Dennd5b, Rab11fip4, Zbed3, Wdr83, KIAA1107, Nherf4, Tnfrsf19, Gca, Gatad2a, Xab2, Ptn, Mpig6b, Atg4c, Pitx3, Ppm1l, Thbs4, CLEC18B, Pdzrn3, Foxo3, Jsrp1, Per1, Atrip, Kcnn4,
Tanc2, Ttll11, Smtnl1, Sumo2, Blvrb, Egr2, A2ml1, Vgll4, Hkdc1, Arfgap3, Gpam, Lrwd1, Ing2, Tg, Zfp428, Mtpn, Xkr7, Pim3, Lcn12, Prex1, Pak5, Or13a1, Satb1, Nfix, Klf4,
Spag5, Clec11a, Acap1, Stard3, Psmg3, Gale, Pcsk1, Cldn9, R3hdm1, Camp, Spag6, Syn1, Baz1a, Zfp655, Upb1, Spred1, Coch, Dcbld2, Opn1sw, Dusp6, Kcnq5, Hdac7, Wdr62, Nlk, Unc13a,
Ap4s1, Cables1, Efna5, Susd4, Nmd3, Zbtb16, Neil3, Tmem82, Zfp281, Arc, ZNF334, Egr1, Crybb1, Dusp3, Galnt7, KIAA1462, Nr4a1, Pamr1, Ccdc86, Tmem86a, Per2, Tbc1d30, Cd6, Agmat, Or1b1,
Raph1, Pdk1, Fosb, Ykt6, Septin8, Chrm4, Hrh1, Fadd, Spats2l, Hpgds, Tlnrd1, Cntn3, Dll4, Mphosph6, Adrb1, Osbpl3, ZNF282, Pip5k1c, Tgfbr1, Vip, Erf, Dnai2, Dhh, Rtf1, Or52b4,
Rfx4

Down-regulated or lower (300):
Aamp, Aarsd1, Abcc12, Abcc2, Abcg2, Abhd3, Abhd4, Ache, Adam11, Adam28, Adi1, Ahcyl2, Aif1l, Aimp2, Akap8, Akr1d1, Aldh1l1, Amigo2, Ampd3, Amy2b, Anln, Apool, Aqp4, Arhgef10, Ascc2,
Atp1a2, Atp5pf, Axin1, B3galt5, Baiap3, Bcan, Bcs1l, Bpnt2, C14ORF166, C15ORF26, C16ORF13, C4ORF51, C8ORF37, C9ORF85, Ca2, Cachd1, Cacng5, Calb2, Capza1, Carhsp1, Carmil3, Casp2, Cast, Cbx5, Ccne2,
Cd302, Cd74, Cdk18, Cdkal1, Chd7, Cisd2, Cmtm5, Col11a1, Col9a1, Coq7, Crat, Creb3l1, Cyb561d2, Cyp2e1, CYP2J2, Dbi, Dck, Dctd, Ddc, Ddr1, Dlk1, Dnajb4, Dpysl3, Dtd1, E4f1,
Ece2, Ech1, Eif2ak1, Elmo3, Elof1, Endod1, Enkur, Enpp4, Entpd2, Epm2aip1, Erlin2, Exosc3, Fa2h, Fabp5, Fads1, Fah, Fbxl21, Fbxl4, Fgfr1, Fig4, Flt1, Fzd8, Galnt1, Get1, Gfap,
Gfra1, Gjb1, Gjc3, Gkap1, Glo1, Glra1, Gmps, Gnb3, Gpc5, Gpr101, Gpr137, Gpr139, Gpr171, Gprc5b, Grb10, Gsto1, Gtf2h2, H1f8, Hcn3, Hcrtr1, Hmga1, Hook3, Hopx, Hs6st2, Hspb8,
Htr2c, Idh2, Ift52, Igdcc4, Igfbp3, Il17rb, Inpp4b, Isl1, Isoc1, Isyna1, Itih3, Itpk1, Jkamp, Jmjd8, Kcnh8, Kcnj13, Kctd9, Khk, Kif12, Klhl24, Krtcap2, Ldhd, Ldlr, Lgals8, Lhfpl3,
Lrch1, Lrig1, Lrrc49, Lrsam1, Lsamp, Maged2, Ebf3, Mepce, Mettl21a, Mia2, Mlf1, Mmp15, Mpnd, Mrps22, Mag, Mtss1, Mvk, Mylk, MZT2A, NAT6, Nbas, Ndrg1, Ndufaf1, Necab2, Nit2,
Npc1, Nts, Ostc, P2ry14, P4ha2, Pacrgl, Pacs2, Pak2, Panx3, Pbx3, Pcbp3, Pdgfrb, Pdgfrl, Peg10, Pgm1, Pik3ip1, Pik3r4, Pkia, Pknox1, Pla2g4c, Pld2, Plk3, Pnpla6, Pofut2, Polr2b,
Polr3e, Ppih, Ppp1r27, Prr5l, Prune2, Qki, Radil, Rasgrp3, Rbm4, Rec8, Reps1, Ret, Rfk, Rftn1, Rit1, Rnf13, Rpl18a, Rpp21, S100a16, S100b, S100pbp, Samhd1, Scand1, Scpep1, Selenop,
Sema3d, Sema5a, Sema6d, SERPINB1, Sertad4, Sgpp1, Sigirr, SIGLEC8, Slc16a4, Slc17a6, Slc33a1, Slc35a3, Slc38a1, Slc39a12, Slc5a3, Slc6a11, Slc6a9, Slc8a3, Sms, Snx20, Snx22, Sox13, Sox5, Spag1, Sparc,
Srprb, Ssr1, St8sia1, Stab1, Stambpl1, SULT1C3, Tanc1, Tapbp, Tbc1d4, Tbxas1, Tcea3, Me1, Tcta, Tfpi, Tgds, Timcc, Timp1, Tkt, Tmc4, Tmem106c, Tmem176a, Tmem186, Tmem205, Tmem63a, Tmx1,
Tnk1, Top1mt, Top3a, Tppp3, Trp53, Tspan4, Txnip, Txnrd3, Ube2q2, Ublcp1, Ufsp1, Usp50, Usp54, Vasp, Vav1, Vim, Vps50, Wdr55, Wscd1, Zbtb20, Zbtb49, Zbtb7c, Zfp276, Zfp618, Zng1

Set: Visual areas
